# combined saposin deficiency

Organism: Xenopus tropicalis
Source: Alliance of Genome Resources disease annotations
Evidence codes: IEA electronic annotation

A sphingolipidosis characterized by absence of expression of both isoforms of PSAP (SAP1 and SAP2) resulting in hepatosplenomegaly and severe neurological disease that has material basis in homozygous or compound heterozygous mutation in PSAP on 10q22.1.

Associated genes (2):
- sftpb (surfactant, pulmonary-associated protein B): implicated via orthology, IEA based on Sap-r (Dme)
- psap (prosaposin (variant Gaucher disease and variant metachromatic leukodystrophy)): implicated via orthology, IEA based on PSAP (Hsa), Psap (Mmu), Sap-r (Dme)

Identifier: DOID:0111330
Synonyms: COMBINED PSAP DEFICIENCY; combined SAP deficiency; encephalopathy due to prosaposin deficiency; prosaposin deficiency; PSAPD; SPHINGOLIPID ACTIVATOR PROTEIN 1 DEFICIENCY
Parent terms: is a metachromatic leukodystrophy
